Cell type: Photoreceptor cells
Species: Mus musculus
Database: PanglaoDB
Organ: Eye
Germ layer: Ectoderm

Canonical markers (3):
- Crx (cone-rod homeobox)
- Rho (rhodopsin)
- Rcvrn (recoverin)

Other markers (52):
- Pcbp3 (poly(rC) binding protein 3)
- Tpbg (trophoblast glycoprotein)
- Pdc (phosducin)
- Gabrg2 (gamma-aminobutyric acid type A receptor, subunit gamma 2)
- Vsx2 (visual system homeobox 2)
- Lin7a (lin-7 homolog A, crumbs cell polarity complex component)
- Rd3l (retinal degeneration 3-like)
- Pcp2 (Purkinje cell protein 2 (L7))
- Pde6g (phosphodiesterase 6G, cGMP-specific, rod, gamma)
- Gnb3 (guanine nucleotide binding protein (G protein), beta 3)
- Gls (glutaminase)
- Ccdc136 (coiled-coil domain containing 136)
- Kcnma1 (potassium large conductance calcium-activated channel, subfamily M, alpha member 1)
- Otx2 (orthodenticle homeobox 2)
- Gng13 (guanine nucleotide binding protein (G protein), gamma 13)
- Nr2e3 (nuclear receptor subfamily 2, group E, member 3)
- B3galt2 (UDP-Gal:betaGlcNAc beta 1,3-galactosyltransferase, polypeptide 2)
- Vstm2b (V-set and transmembrane domain containing 2B)
- Hspa12a (heat shock protein family A (Hsp70) member 12A)
- Ntng1 (netrin G1)
- Cabp5 (calcium binding protein 5)
- Stx3 (syntaxin 3)
- Chga (chromogranin A)
- Gabra1 (gamma-aminobutyric acid type A receptor subunit alpha 1)
- Sag (S-antigen, retina and pineal gland (arrestin))
- Zfp365 (zinc finger protein 365)
- Cntn4 (contactin 4)
- Prox1 (prospero homeobox 1)
- Cplx3 (complexin 3)
- Nlk (nemo like kinase)
- Ca8 (carbonic anhydrase 8)
- Trnp1 (TMF1-regulated nuclear protein 1)
- Sebox (SEBOX homeobox)
- Adamts5 (ADAM metallopeptidase with thrombospondin type 1 motif 5)
- Neurod4 (neurogenic differentiation 4)
- Strip2 (striatin interacting protein 2)
- Ndnf (neuron-derived neurotrophic factor)
- Lrtm1 (leucine-rich repeats and transmembrane domains 1)
- Rnf152 (ring finger protein 152)
- Frmd3 (FERM domain containing 3)
- Isl1 (ISL1 transcription factor, LIM/homeodomain)
- Prkca (protein kinase C, alpha)
- Grm6 (glutamate receptor, metabotropic 6)
- Nrl (neural retina leucine zipper gene)
- Qpct (glutaminyl-peptide cyclotransferase (glutaminyl cyclase))
- Syne1 (spectrin repeat containing, nuclear envelope 1)
- Rnpc3 (RNA-binding region (RNP1, RRM) containing 3)
- Gpr179 (G protein-coupled receptor 179)
- Rom1 (rod outer segment membrane protein 1)
- Cacna2d3 (calcium channel, voltage-dependent, alpha2/delta subunit 3)
- Cacna2d4 (calcium channel, voltage-dependent, alpha 2/delta subunit 4)
- Cntnap2 (contactin associated protein-like 2)
